Fuhrmann syndrome
Danio rerio, Alliance of Genome Resources disease annotations

A bone development disease that is characterized by bowing of the femora, aplasia or hypoplasia of the fibulae and poly-, oligo-, and syndactyly that has material basis in autosomal recessive inheritance of homozygous mutation in the Wnt family member 7A (WNT7A) gene on chromosome 3p25.

Identifier: DOID:0090067
Synonyms: FIBULAR APLASIA OR HYPOPLASIA, FEMORAL BOWING AND POLY-, SYN-, AND OLIGODACTYLY
Parent terms: is a autosomal recessive disease; is a bone development disease; is a syndrome; is a Congenital Foot Deformities; is a Congenital Hand Deformities
Evidence codes: IEA electronic annotation

Associated genes (1):
- wnt7aa (wingless-type MMTV integration site family, member 7Aa): implicated via orthology, IEA based on WNT7A (Hsa), Wnt7a (Mmu)
